Organism: Macaca mulatta
Source: Gene Ontology annotations
Aspect: biological process
Evidence codes: IEA electronic annotation

Genes annotated directly (2):
- PRKN (parkin RBR E3 ubiquitin protein ligase): involved in, IEA
- HTR1A (5-hydroxytryptamine receptor 1A): involved in, IEA

Further genes annotated to more specific terms (2):
HPRT1 PARK7

GO term: regulation of dopamine metabolic process
Any process that modulates the frequency, rate or extent of the chemical reactions and pathways involving dopamine.
Identifier: GO:0042053
Synonyms: regulation of dopamine metabolism
Parent terms: is a regulation of catecholamine metabolic process
Regulates: regulates dopamine metabolic process
Child terms with annotated genes: positive regulation of dopamine metabolic process (2); regulation of dopamine biosynthetic process (1)
